GO term: NAD(P)H oxidase H2O2-forming activity
Species: Saccharomyces cerevisiae S288C
Database: Gene Ontology annotations
Description: Catalysis of the reaction: NAD(P)H + H+ + O2 = NAD(P)+ + H2O2.
Identifier: GO:0016174
Parent terms: is a oxidoreductase activity, acting on NAD(P)H, oxygen as acceptor
Aspect: molecular function
Evidence codes: IDA direct assay

Genes annotated directly (1):
- BNA4 (kynurenine 3-monooxygenase): enables, IDA PMID:23575632; IDA PMID:29429898
